Organism: Mus musculus
Source: TransmiR v3, ChIP-seq

Level 1: binding at a predicted promoter (90):
- mmu-mir-5119
- mmu-mir-12193
- mmu-mir-7653
- mmu-mir-7685
- mmu-mir-100
- mmu-mir-6236
- mmu-mir-1970b
- mmu-mir-6911
- mmu-mir-762
- mmu-mir-292a
- mmu-mir-1941
- mmu-mir-6927
- mmu-mir-7671
- mmu-mir-93
- mmu-let-7a-2
- mmu-mir-29a
- mmu-mir-7227
- mmu-mir-135b
- mmu-mir-12180
- mmu-mir-6902
- mmu-mir-295
- mmu-mir-6347
- mmu-mir-7065
- mmu-mir-141
- mmu-mir-3967
- mmu-mir-6956
- mmu-mir-6769b
- mmu-mir-8120
- mmu-mir-6416
- mmu-mir-12195
- mmu-mir-12186
- mmu-mir-6345
- mmu-mir-12194
- mmu-mir-7212
- mmu-mir-1668
- mmu-mir-3079
- mmu-mir-6362
- mmu-mir-7688
- mmu-mir-7073
- mmu-mir-27b
- mmu-mir-695
- mmu-mir-7044
- mmu-mir-203
- mmu-mir-290a
- mmu-mir-6546
- mmu-mir-12201
- mmu-mir-7647
- mmu-mir-204
- mmu-mir-12196
- mmu-mir-293
- mmu-mir-1963
- mmu-mir-137
- mmu-mir-291a
- mmu-mir-200c
- mmu-mir-146b
- mmu-mir-3093
- mmu-mir-291b
- mmu-mir-7022
- mmu-mir-101c
- mmu-mir-1271
- mmu-mir-23b
- mmu-mir-9-1
- mmu-mir-3095
- mmu-mir-6409
- mmu-mir-7005
- mmu-mir-6991
- mmu-mir-3063
- mmu-mir-484
- mmu-mir-26b
- mmu-mir-6374
- mmu-mir-5135
- mmu-mir-7229
- mmu-mir-7039
- mmu-mir-688
- mmu-mir-3059
- mmu-mir-294
- mmu-mir-3075
- mmu-mir-24-1
- mmu-mir-12185
- mmu-mir-29b-1
- mmu-mir-7687
- mmu-mir-106b
- mmu-mir-1936
- mmu-mir-7233
- mmu-mir-6987
- mmu-mir-1942
- mmu-mir-8111
- mmu-mir-3473e
- mmu-mir-125b-1
- mmu-mir-25

Level 2: binding at a promoter supported by high-throughput data (140):
mmu-mir-33, mmu-mir-692-1, mmu-mir-7663, mmu-mir-7070, mmu-mir-7650, mmu-mir-1894, mmu-mir-7003, mmu-mir-6418, mmu-mir-425, mmu-mir-5134, mmu-mir-339, mmu-mir-7674, mmu-mir-678, mmu-mir-3101, mmu-mir-5123, mmu-mir-423, mmu-mir-7682, mmu-mir-24-2, mmu-mir-7672, mmu-mir-3061, mmu-mir-8107, mmu-mir-7042, mmu-mir-5618, mmu-mir-7046, mmu-mir-7578,
mmu-mir-6998, mmu-mir-5106, mmu-mir-6926, mmu-mir-7225, mmu-mir-5621, mmu-mir-5100, mmu-mir-1967, mmu-mir-6371, mmu-mir-1958, mmu-mir-3618, mmu-mir-3473d, mmu-mir-6971, mmu-mir-7652, mmu-mir-3088, mmu-mir-7061, mmu-mir-6986, mmu-mir-149, mmu-mir-8093, mmu-mir-30d, mmu-mir-7655, mmu-let-7i, mmu-mir-6985, mmu-mir-6958, mmu-mir-6920, mmu-mir-200b,
mmu-mir-6943, mmu-mir-3084-1, mmu-mir-7237, mmu-mir-7054, mmu-mir-429, mmu-mir-6952, mmu-mir-5125, mmu-mir-652, mmu-mir-3569, mmu-mir-21a, mmu-mir-6984, mmu-mir-5133, mmu-mir-1950, mmu-mir-8102, mmu-mir-6967-2, mmu-mir-7031, mmu-mir-7041, mmu-mir-7238, mmu-mir-1960, mmu-mir-3062, mmu-mir-7053, mmu-mir-6970, mmu-mir-26a-2, mmu-mir-7038, mmu-mir-23a,
mmu-mir-3066, mmu-mir-10b, mmu-mir-301a, mmu-mir-7036b, mmu-mir-7090, mmu-mir-7033, mmu-mir-7219, mmu-mir-1933, mmu-mir-130a, mmu-mir-6968, mmu-mir-200a, mmu-mir-8097, mmu-mir-27a, mmu-mir-6900, mmu-mir-8106, mmu-mir-6907, mmu-mir-7078, mmu-mir-6931, mmu-mir-101b, mmu-mir-664, mmu-mir-6996, mmu-mir-7017, mmu-mir-32, mmu-mir-345, mmu-mir-3077,
mmu-mir-3109, mmu-mir-6909, mmu-mir-8098, mmu-mir-546, mmu-mir-3064, mmu-mir-6951, mmu-mir-210, mmu-mir-191, mmu-mir-331, mmu-mir-7009, mmu-mir-7052, mmu-mir-6541, mmu-mir-6988, mmu-mir-1929, mmu-mir-7024, mmu-mir-6400, mmu-mir-7034, mmu-mir-6992, mmu-mir-6963, mmu-mir-6896, mmu-mir-207, mmu-mir-5124a, mmu-mir-6979, mmu-mir-7008, mmu-mir-3094,
mmu-mir-5128, mmu-mir-6913, mmu-mir-1938, mmu-mir-7077, mmu-mir-7677, mmu-mir-6965, mmu-mir-1306, mmu-mir-7001, mmu-mir-219b, mmu-mir-7115, mmu-mir-7089, mmu-mir-6905, mmu-mir-5623, mmu-mir-7a-1, mmu-mir-6997

Transcription factor: Klf5 (Kruppel-like transcription factor 5)
